CMYA5 (Homo sapiens): relations recorded in MSigDB transcription factor motif sets

CMYA5 has its expression controlled by JUN; LEF1; NF1; SPI1; SREBF1; STAT4; STAT5A; STAT6.